Organism: Homo sapiens
Source: Harmonizome dataset GO Biological Process Annotations
Set type: biological process
Association: gene-biological process associations from curated gene annotations
Measurement: association by literature curation

Genes (15):
AMBRA1, CHMP4A, CHMP4B, ELAPOR1, IFT20, IFT88, PINK1, RAB1B, RAB33A, RAB33B, RAB7A, RALB, RNF5, SCFD1, TBC1D14

Gene list: regulation of autophagic vacuole assembly
Any process that modulates the frequency, rate or extent of autophagic vacuole assembly. (Gene Ontology, GO_2000785)
Link: http://amigo.geneontology.org/amigo/term/GO:2000785
